# regulation of collagen fibril organization

Organism: Gallus gallus
Source: Gene Ontology annotations
Aspect: biological process
Evidence codes: IEA electronic annotation

Any process that modulates the frequency, rate or extent of collagen fibril organization.

Genes annotated directly (1):
- AEBP1 (AE binding protein 1): involved in, IEA

Further genes annotated to more specific terms (6):
- CHADL (chondroadherin-like)
- COLGALT1 (collagen beta(1-O)galactosyltransferase 1)
- CRTAP (cartilage associated protein)
- P3H1 (prolyl 3-hydroxylase 1)
- PPIB (peptidylprolyl isomerase B (cyclophilin B))
- RB1 (RB transcriptional corepressor 1)

Identifier: GO:1904026
Synonyms: regulation of collagen fibril organisation; regulation of fibrillar collagen organization
Parent terms: is a regulation of extracellular matrix organization
Regulates: regulates collagen fibril organization
Child terms with annotated genes: negative regulation of collagen fibril organization (4); positive regulation of collagen fibril organization (2)
